Organism: Mus musculus
Source: miEAA, miRTarBase mature

microRNAs (12):
- mmu-miR-17-5p
- mmu-miR-181a-5p
- mmu-miR-298-5p
- mmu-miR-326-3p
- mmu-miR-330-5p
- mmu-miR-340-5p
- mmu-miR-3475-3p
- mmu-miR-425-5p
- mmu-miR-5114
- mmu-miR-5133
- mmu-miR-709
- mmu-miR-764-3p

microRNA set: Dync1li2
